mitochondrial coenzyme A transmembrane transport
Xenopus tropicalis, Gene Ontology annotations

The process in which coenzyme A is transported across a mitochondrial membrane, into or out of the mitochondrion.

Identifier: GO:1990559
Parent terms: is a coenzyme A transmembrane transport
Aspect: biological process
Evidence codes: IBA biological aspect of ancestor; ISS sequence or structural similarity

Genes annotated directly (2):
- slc25a16 (solute carrier family 25 member 16): involved in, IBA
- slc25a42 (solute carrier family 25 member 42): acts upstream of or within, ISS
